Organism: Sus scrofa
Source: Gene Ontology annotations
Aspect: molecular function
Evidence codes: IBA biological aspect of ancestor

Genes annotated directly (1):
- ZNF605 (zinc finger protein 605): enables, IBA

GO term: recombination hotspot binding
Binding to a genomic region which promotes recombination.
Identifier: GO:0010844
Synonyms: DNA binding, recombination hotspot
Parent terms: is a DNA binding
